SU 4312
Homo sapiens, DSigDB

Evidence: ChEMBL activity

Targets (10):
- ALDH1A1 (aldehyde dehydrogenase 1 family member A1): Potency 19952.6 nM; Potency 7079.5 nM; Potency 12589.3 nM
- ATAD5 (ATPase family AAA domain containing 5): Potency 1834.9 nM
- CBX1 (chromobox 1): Potency 28183.8 nM
- EHMT2 (euchromatic histone lysine methyltransferase 2): Potency 12589.3 nM; Potency 3981.1 nM; Potency 14125.4 nM; Potency 3548.1 nM
- LMNA (lamin A/C): Potency 28183.8 nM
- MAPT (microtubule associated protein tau): Potency 8912.5 nM; Potency 15848.9 nM; Potency 1584.9 nM; Potency 501.2 nM
- MPHOSPH8 (M-phase phosphoprotein 8): Potency 10621.3 nM; Potency 28183.8 nM
- NPC1 (NPC intracellular cholesterol transporter 1): Potency 1458.1 nM
- RAB9A (RAB9A, member RAS oncogene family): Potency 3662.6 nM
- SMN1; SMN2: Potency 11220.2 nM; Potency 3162.3 nM
